positive regulation of NF-kappaB transcription factor activity (GO:0051092)
Homo sapiens, miEAA, GO Annotations mature

microRNAs (1):
- hsa-miR-1246
